Organism: Danio rerio
Source: FishEnrichr library GO Biological Process GeneRIF Predicted zscore
Set type: genes predicted for the term from their co-expression with genes already linked to it

Genes (80):
irx3b, crb3a, cxcr2, mboat4, hcrt, lef1, pou4f2, ly86, mtf1, egfra, msi2b, galr2b, mul2, cc2d2a, pth4, cyp19a1a, slit2, tshz3b, nsmfb, slc4a1b, nphs1, hsp70.3, pcdh15a, fdx1b, zic2a,
pgr, gdnfa, spred2b, fosab, nr5a1a, sox17, twsg1a, scube1, smad7, bdnf, dmrt1, asic1a, fgf1a, gcgrb, tll1, sema6a, cyp11a1.2, LOC100149700, sim1a, elovl4a, zic3, olfm1b, myod1, npas4l, mapk8b,
kctd12.1, arl6, mpi, ndr2, avpr1ab, celf2, reep6, fscn1a, stmn4, pdha1b, mespaa, asic2, dnaaf11, tcf21, kif3a, cyp21a2, prok2, tmem41b, nptx2a, ifng1r, gsdf, aicda, irx1b, vegfd, tcf7l2,
musk, npas4a, hsp90aa1.2, nsfa, fgf23

Set: response to prostaglandin (GO:0034694)
